# PPP1R15A

Organism: Homo sapiens
Source: miEAA, miRTarBase mature

microRNAs (39):
hsa-miR-1293 hsa-miR-136-5p hsa-miR-140-3p hsa-miR-148b-5p hsa-miR-17-5p hsa-miR-1827 hsa-miR-1910-3p hsa-miR-2467-3p hsa-miR-3180-5p hsa-miR-3192-5p hsa-miR-34b-3p hsa-miR-3612 hsa-miR-3614-5p hsa-miR-363-5p hsa-miR-3929 hsa-miR-4251 hsa-miR-4257 hsa-miR-4277 hsa-miR-4303 hsa-miR-4329 hsa-miR-4478 hsa-miR-4483 hsa-miR-4722-5p hsa-miR-485-5p hsa-miR-490-3p
hsa-miR-539-5p hsa-miR-593-5p hsa-miR-6165 hsa-miR-650 hsa-miR-6500-3p hsa-miR-6511a-5p hsa-miR-6745 hsa-miR-6756-5p hsa-miR-6761-5p hsa-miR-6766-5p hsa-miR-6874-3p hsa-miR-6884-5p hsa-miR-7851-3p hsa-miR-891a-3p
